Gene list: PBX2
Species: Homo sapiens
Database: Enrichr library Enrichr Submissions TF-Gene Coocurrence
Set type: genes that most often occur with a transcription factor in gene lists submitted by users
Resource: http://amp.pharm.mssm.edu/Enrichr

Genes (299):
JUND, HMGA1, RNF44, JARID2, THRA, BCL9L, AGRN, PRKCSH, IQGAP2, SOAT2, TRAF3, TUBB, PDLIM7, NEURL1, SREBF2, PPP1R18, SERPINB8, CUX1, ARID1A, POLR2A, HES1, NPPC, MKNK2, ID3, BTG1,
TBL1XR1, MMP14, IRF2BP2, SRC, TNS3, NCOA3, GPSM3, NAP1L1, B3GNT2, GNAI2, DDR2, FOXO3, FYN, LRIG1, LPP, GTF2I, MYC, HHAT, ITGA5, NR4A1, BTG2, ARRDC3, HNRNPU, PFN1, MAP4K4,
TPM1, SP1, FOS, AURKB, RCC2, RARA, CCND1, CELSR1, CSTB, ISYNA1, NFIX, SSBP3, ZFP36L2, AGPAT1, NOTCH1, DUSP1, THBS1, HOOK2, LRP1, DDR1, HMGA2, MEF2C, BHLHE40, CHD4, PDPK1,
LMNB1, RGS2, IRF1, CHD3, SVIL, MLF2, NFIA, BCL6, NDST1, MELTF, NCOR2, CHD6, PXDN, MXI1, JADE2, HSP90AB1, HEXIM1, PTBP1, EPRS1, CKB, RALGDS, MAPK3, TAPBP, TSC22D1, LDLR,
ZFHX3, KLF13, ACTN1, FEM1C, ITM2C, ATP1A1, IGF1R, DDOST, ZEB2, TXNIP, PLEKHG2, NR3C1, POLR1B, CHD7, PKM, KLF6, FLOT1, HSP90AA1, PPP1R10, RHOB, DNMT3A, CIC, GNAS, STAT6, PSAP,
IRS2, PER1, FTH1, TRIM8, SEC14L1, PRRC2A, VEGFA, STAT3, SGK1, UBTF, SMARCA4, POLR1G, NR2F2, NDRG1, DLC1, MARCKS, CTDSP2, SLC2A1, NAV2, BAG6, FOSL2, PBX1, CDC25B, PLEC, EFNA2,
ETV6, EGR1, FADS1, FGFR1, HSPB1, BCL3, EP300, VIM, TCF4, LASP1, INPPL1, CDKN1A, RRM2, SIRPA, MRPS12, MDK, CTDSP1, ARID3A, ID2, MARCKSL1, SMIM29, SRF, KHSRP, DUSP6, STAT5B,
AHNAK, BCL2L1, TNRC18, PLXNB2, CIRBP, RXRB, CCND3, FANCA, TCF7L2, FZD2, MIDN, ZFP36, JUNB, LMNA, HOOK1, DBN1, ERF, RXRA, SLC44A2, DPYSL2, ACTG1, HSPA8, ETS1, IGF2BP3, ARHGEF2,
PRDM1, DDX17, RUNX1, MDC1, CLIC1, NRP1, KLF4, NFKB1, PIGU, PRNP, FASN, CEBPB, JUN, RERE, EHMT2, GADD45B, DNPEP, KDM6B, ABCA1, AGER, ABR, GSE1, CCND2, LFNG, PITRM1,
RARG, FSCN1, PKN1, NFKBIA, CXCR4, RUNX2, ZMYND8, ACTB, TGFBR2, MAZ, IRF2BPL, FLNB, MRPS7, IER3, SQSTM1, BCL2, XBP1, KMT2B, GRN, PRG2, PTP4A3, LIMD2, ATF6B, CHEK2, SOX4,
SRRM2, FRMD4A, TTYH3, NFIC, SERPINH1, IER2, PATZ1, HNRNPD, MCL1, MYH9, SLC16A3, MEF2D, MXD1, COTL1, TSC22D3, LEF1, ITPKB, ZBTB4, LGALS1, ZFP36L1, CITED2, RREB1, ETS2, CEBPA, SRCAP,
DDAH2, DDIT4, DHRS3, MSL1, STAT1, PIM1, DBP, CTSB, IGF2BP2, PSMB8, CD44, ARID3B, MRTFA, LDB1, MKI67, ZYX, BRD2, PDCD4, GPI, SMAD3, RGL2, TUBA1A, NFIB, TCF3
